# pulpitis

Organism: Caenorhabditis elegans
Source: Alliance of Genome Resources disease annotations
Evidence codes: IEA electronic annotation

A dental pulp disease characterized by inflammation.

Associated genes (1):
- tol-1 (TIR domain-containing protein): marker via orthology, IEA based on Tlr4 (Rno)

Identifier: DOID:11121
Synonyms: endodontic inflammation; endodontic inflammations; pulpitides
Parent terms: is a dental pulp disease
